# GlpR iModulon

Organism: Staphylococcus aureus USA300
Source: iModulonDB, dataset staph_precise165
Method: independent component analysis of an RNA expression compendium
Expression variance explained: 0.40%

Member genes:
- glpF (USA300HOU_RS06540): glycerol transporter [Carbohydrate transport and metabolism]
- glpK (USA300HOU_RS06545): glycerol kinase [Energy production and conversion]
- glpD (USA300HOU_RS06550): aerobic glycerol-3-phosphate dehydrogenase [Energy production and conversion]
- USA300HOU_RS11350: hypothetical protein

Function: Carbon Metabolism
Category: regulatory
